Regulon: AT2G28810 binding targets (part 3 of 3)
Species: Arabidopsis thaliana
Database: Plant Cistrome DAP-seq (O'Malley et al. 2016)
Family: C2C2dof
Product: Dof-type zinc finger DNA-binding family protein
GEO sample: GSM1925171
Assay: DAP-seq on native, methylated leaf genomic DNA
Peaks: 24032
Target rule: peak summit from 1,000 bp upstream to 200 bp downstream of the gene start

Genes with a peak near their start, continued:
AT5G45740, AT5G45745, AT5G45910, AT5G45920, AT5G45973, AT5G46080, AT5G46115, AT5G46140, AT5G46150, AT5G46160, AT5G46170, AT5G46200, AT5G46220, AT5G46300, AT5G46500, AT5G46550, AT5G46560, AT5G46595, AT5G46600, AT5G46710, AT5G46770, AT5G46780, AT5G46810, AT5G46850, AT5G46871,
AT5G46874, AT5G46960, AT5G46970, AT5G47000, AT5G47060, AT5G47070, AT5G47130, AT5G47150, AT5G47160, AT5G47170, AT5G47180, AT5G47190, AT5G47210, AT5G47260, AT5G47400, AT5G47430, AT5G47435, AT5G47510, AT5G47540, AT5G47550, AT5G47610, AT5G47730, AT5G47740, AT5G47790, AT5G47800,
AT5G47900, AT5G47920, AT5G47980, AT5G48020, AT5G48060, AT5G48175, AT5G48200, AT5G48290, AT5G48370, AT5G48385, AT5G48440, AT5G48460, AT5G48465, AT5G48470, AT5G48490, AT5G48500, AT5G48515, AT5G48605, AT5G48630, AT5G48640, AT5G48650, AT5G48657, AT5G48660, AT5G48680, AT5G48750,
AT5G48800, AT5G48940, AT5G48970, AT5G48980, AT5G49015, AT5G49040, AT5G49050, AT5G49100, AT5G49140, AT5G49152, AT5G49170, AT5G49215, AT5G49250, AT5G49260, AT5G49280, AT5G49320, AT5G49334, AT5G49350, AT5G49370, AT5G49380, AT5G49410, AT5G49440, AT5G49470, AT5G49530, AT5G49610,
AT5G49665, AT5G49680, AT5G49690, AT5G49700, AT5G49800, AT5G49850, AT5G49900, AT5G49950, AT5G49960, AT5G50010, AT5G50011, AT5G50012, AT5G50040, AT5G50070, AT5G50115, AT5G50120, AT5G50130, AT5G50150, AT5G50220, AT5G50290, AT5G50340, AT5G50345, AT5G50370, AT5G50410, AT5G50780,
AT5G50801, AT5G50860, AT5G50900, AT5G50915, AT5G50970, AT5G51055, AT5G51110, AT5G51150, AT5G51190, AT5G51250, AT5G51270, AT5G51360, AT5G51410, AT5G51440, AT5G51470, AT5G51490, AT5G51560, AT5G51570, AT5G51590, AT5G51650, AT5G51795, AT5G51800, AT5G51840, AT5G51880, AT5G51920,
AT5G52010, AT5G52030, AT5G52070, AT5G52270, AT5G52280, AT5G52430, AT5G52580, AT5G52660, AT5G52700, AT5G52740, AT5G52750, AT5G52760, AT5G52840, AT5G52850, AT5G52882, AT5G52940, AT5G53020, AT5G53050, AT5G53140, AT5G53144, AT5G53205, AT5G53240, AT5G53270, AT5G53410, AT5G53420,
AT5G53451, AT5G53486, AT5G53500, AT5G53570, AT5G53680, AT5G53730, AT5G53740, AT5G53750, AT5G53780, AT5G53790, AT5G53800, AT5G53880, AT5G53900, AT5G53910, AT5G53930, AT5G54020, AT5G54067, AT5G54145, AT5G54148, AT5G54210, AT5G54240, AT5G54400, AT5G54460, AT5G54480, AT5G54550,
AT5G54580, AT5G54660, AT5G54700, AT5G54720, AT5G54865, AT5G54930, AT5G54950, AT5G54980, AT5G55100, AT5G55140, AT5G55270, AT5G55507, AT5G55530, AT5G55560, AT5G55620, AT5G55690, AT5G55750, AT5G55770, AT5G55830, AT5G55855, AT5G55856, AT5G55860, AT5G55950, AT5G56040, AT5G56050,
AT5G56060, AT5G56075, AT5G56120, AT5G56220, AT5G56260, AT5G56365, AT5G56369, AT5G56430, AT5G56440, AT5G56460, AT5G56480, AT5G56530, AT5G56570, AT5G56590, AT5G56690, AT5G56745, AT5G56790, AT5G56810, AT5G56880, AT5G56890, AT5G56920, AT5G56960, AT5G56990, AT5G57010, AT5G57035,
AT5G57060, AT5G57080, AT5G57123, AT5G57130, AT5G57150, AT5G57181, AT5G57210, AT5G57330, AT5G57391, AT5G57410, AT5G57480, AT5G57500, AT5G57510, AT5G57580, AT5G57640, AT5G57710, AT5G57730, AT5G57840, AT5G57860, AT5G57887, AT5G57910, AT5G58000, AT5G58030, AT5G58110, AT5G58120,
AT5G58200, AT5G58340, AT5G58375, AT5G58410, AT5G58610, AT5G58640, AT5G58680, AT5G58784, AT5G58787, AT5G58900, AT5G58950, AT5G59000, AT5G59050, AT5G59055, AT5G59105, AT5G59110, AT5G59210, AT5G59350, AT5G59360, AT5G59390, AT5G59450, AT5G59460, AT5G59540, AT5G59660, AT5G59732,
AT5G59770, AT5G59790, AT5G59830, AT5G59940, AT5G60142, AT5G60150, AT5G60190, AT5G60270, AT5G60330, AT5G60370, AT5G60400, AT5G60470, AT5G60548, AT5G60553, AT5G60580, AT5G60590, AT5G60610, AT5G60630, AT5G60650, AT5G60700, AT5G60710, AT5G60720, AT5G60730, AT5G60760, AT5G60820,
AT5G61120, AT5G61140, AT5G61190, AT5G61330, AT5G61412, AT5G61445, AT5G61520, AT5G61530, AT5G61560, AT5G61570, AT5G61590, AT5G61605, AT5G61610, AT5G61680, AT5G61890, AT5G61997, AT5G62080, AT5G62150, AT5G62260, AT5G62290, AT5G62360, AT5G62560, AT5G62576, AT5G62620, AT5G62660,
AT5G62780, AT5G62800, AT5G62820, AT5G62860, AT5G62890, AT5G62900, AT5G62910, AT5G62950, AT5G62960, AT5G63020, AT5G63063, AT5G63100, AT5G63135, AT5G63180, AT5G63220, AT5G63260, AT5G63290, AT5G63410, AT5G63520, AT5G63710, AT5G63905, AT5G63930, AT5G63940, AT5G64030, AT5G64150,
AT5G64190, AT5G64220, AT5G64250, AT5G64341, AT5G64342, AT5G64343, AT5G64401, AT5G64460, AT5G64572, AT5G64600, AT5G64650, AT5G64710, AT5G64816, AT5G64830, AT5G64855, AT5G64950, AT5G65000, AT5G65005, AT5G65170, AT5G65220, AT5G65250, AT5G65290, AT5G65300, AT5G65320, AT5G65440,
AT5G65445, AT5G65490, AT5G65575, AT5G65590, AT5G65600, AT5G65650, AT5G65660, AT5G65687, AT5G65920, AT5G65980, AT5G66050, AT5G66070, AT5G66370, AT5G66420, AT5G66430, AT5G66440, AT5G66500, AT5G66560, AT5G66580, AT5G66600, AT5G66607, AT5G66658, AT5G66710, AT5G66815, AT5G66817,
AT5G66820, AT5G66930, AT5G66950, AT5G67000, AT5G67020, AT5G67040, AT5G67090, AT5G67120, AT5G67140, AT5G67170, AT5G67200, AT5G67340, AT5G67350, AT5G67430, AT5G67460, AT5G67490, AT5G67550, AT5G67630, AT7SL-1, ATARD2, ATAUX2-11, ATB BETA, ATB' DELTA, ATBETAFRUCT4, ATBFRUCT1,
ATBRXL2, ATC, AtCDC48C, ATCHX1, ATCHX7, ATCHX8, ATCRT1, ATCSA-1, ATCSLC08, ATCTH, ATDAD1, ATE1, ATE2F2, ATECP31, ATFP8, ATG18D, ATG18G, ATG18H, ATG2, ATG8C, ATG8E, ATGP4, ATH1, ATH13, ATHB-15,
ATHB13, AtHB23, ATHM2, ATHM3, AtIPCS1, AtIPCS2, ATK2, ATK3, ATK4, ATL15, ATL3, ATL4, ATL4H, ATL5, ATL63, ATL9, ATLP-1, ATM, ATM1, ATMAK3, ATMND1, ATMPK13, AtMT4b, AtMYB103, ATMYC1,
ATN, ATN1, AtNug2, ATPK7, ATPMEPCRD, AtPOT1a, ATPQ, ATRPAC42, ATRX, ATRZ-1A, AtRZ-1b, ATS2, AtS40-3, ATSERAT3;1, ATSK12, ATSMC2, ATTPPA, ATTPS6, ATUBC2-1, AtVEX1, ATWHY2, ATX1, ATXRCC1, ATZW10, AUG2,
AUG3, AUG4, AUG7, AUR1, AVA-P2, AVP1, AXR4, AZG2, B120, B160, BAK1, BAM2, BAM3, BAM4, BAN, BAP2, BARS1, BAS1, BAT5, BBX12, BBX13, BBX14, BBX15, BBX16, BBX17,
BBX19, BBX21, BBX26, BBX28, BBX30, BBX8, BCA3, BCAT7, BCE2, BEE2, BEH3, BEL10, BEN1, BET10, BETA-OHASE 1, BETA-OHASE 2, BETA-VPE, BGAL1, BGAL10, BGAL3, BGAL4, BGAL9, BGLU16, BGLU2, BGLU28,
BGLU3, BGLU36, BGLU4, BGLU40, BGLU41, BGLU47, BGLU6, BGLU7, BG_PPAP, bHLH071, bHLH104, bHLH11, bHLH121, bHLH34, BIK1, BIN2, BKI1, BLH11, BLH5, BLH6, BLH7, BLI, BLT, BME3, BMY3,
BNQ2, BNS, BOA, BOB1, BON2, BON3, BOP2, BOR1, BOU, BPA1, BPC2, BPC3, BPM1, BPM2, BPS2, BRCA2B, BRCC36B, BRG2, BRG3, BRH1, BRI1, BRIZ1, BRL1, BRL2, BRL3,
BRX-LIKE3, BRXL4, BSK11, BSK5, BSK6, BSK7, BSK8, BSL1, BSL2, BTI2, BTS, BUBR1, BXL1, bZIP, bZIP16, bZIP19, bZIP2, BZIP25, BZIP27, bZIP3, bZIP4, bZIP44, bZIP5, bZIP52, BZIP53,
bZIP58, bZIP6, bZIP7, bZIP70, BZIP9, BZO1, BZO2H1, BZO2H3, BZR1, BZS1, C/VIF1, C/VIF2, C2, CA1, CA2, CAB2, CAD1, CAD5, CALS1, CalS7, CAM2, CAM4, CAM5, CAM8, CAM9,
CAMBP25, CAND1, CARA, CASP, CASP3, CASP5, CAT2, CB5-B, CB5-C, CB5-E, CB5LP, CBF1, CBF4, CBL10, CBL6, CBSX5, CBSX6, CCB1, CcdA, CCH, CCMH, CCP2, CCP3, CCR1, CCR2,
CDC20.4, cdc2cAt, CDC48, CDF1, CDF2, CDKB2;1, CDKB2;2, CDKD1;1, CDPK2, CDPK6, CDPK9, CDS2, CDS4, CDT1, CEN2, CENP-C, CER7, CESA9, CF9, CGLD27, CH1, CHI, ChiC, CHIL, CHR11,
CHR38, CHR40, CHX10, CHX12, CHX18, CHX21, CHX24, CHX3, CHX9, CIB1, CIB5, CID10, CID12, CID4, CID7, CIL, CIP1, CIPK1, CIPK15, CIPK2, CIPK21, CIPK23, CIPK4, CIPK8, CK1,
CKA1, CKA3, CKB4, ckl5, ckl7, CKS, CKX6, CKX7, CLE16, CLE17, CLE18, CLE19, CLE22, CLE25, CLE41, CLE42, CLE44, CLE45, CLE7, CLE8, CLE9, CLH1, CLH2, CLL2, CLO4,
CLPB2, CLPB3, CLPB4, CLPP3, CLT3, CML11, CML38, CML42, CMPG2, CNGC1, CNGC13, CNGC14, CNGC15, CNGC3, CNGC8, CNI1, CO, COBL2, COBL7, COI1, COL2, COL9, COP1, COPT1, COPT3,
COR27, CP1, CP12-1, CP5, cpHsc70-2, CPI1, CPK1, CPK13, CPK17, CPK2, CPK21, CPK25, CPK28, CPK32, CPK33, CPK6, CPN60B, Cpn60beta2, CPR1, CPR5, CPSF160, cPT5, cPT6, cPT8, cPT9,
CPUORF7, CR4, CRC, CRCK2, CRCK3, CRF1, CRF10, CRF12, CRF2, CRF4, CRF5, CRF6, CRF8, CRK1, CRK11, CRK14, CRK18, CRK19, CRK2, CRK27, CRK3, CRK32, CRLK1, CRLK2, CRN,
CRR2, CRR3, CRR6, CRT1, CRY2, CRY3, CSD2, CSDP1, CSLA01, CSLA02, CSLA10, CSLC12, CSLD2, CSLG2, CSN5A, CSN6B, CSP3, CST, CSTF77, CSY2, CSY5, CUC1, CUL1, CUL2, CUL3,
CUL3B, CVP2, CW9, CWINV2, CWLP, CXE12, CXE17, CXE5, CYCA1;1, CYCA1;2, CYCA2;3, CYCA2;4, CYCA3;3, CYCA3;4, CYCB1;3, CYCB1;4, CYCB2;1, CYCB2;2, CYCB2;4, CYCB3;1, CYCD3;1, CYCD3;2, CYCD3;3, CYCP3;2, CYCP4;1,
CYCT1;1, CYL1, CYP51G1, CYP702A8, CYP705A12, CYP705A21, CYP705A25, CYP705A32, CYP706A4, CYP706A6, CYP708A2, CYP709B1, CYP710A4, CYP711A1, CYP714A2, CYP715A1, CYP71A13, CYP71A21, CYP71A25, CYP71B12, CYP71B30P, CYP71B32, CYP71B36, CYP71B38, CYP71B7,
CYP71B8, CYP722A1, CYP72A14, CYP735A2, CYP76C3, CYP76C5, CYP76C6, CYP77A4, CYP77B1, CYP78A6, CYP78A8, CYP78A9, CYP79C2, CYP81D1, CYP81D2, CYP81D4, CYP81D5, CYP81G1, CYP84A4, CYP86A2, CYP86A4, CYP88A3, CYP96A1, CYP96A9, CYP97B3,
CYP98A9, CYTC-2, CZF1, D27, D6PKL1, DA1, DABB1, DAD1, DAG1, DAG2, DAR2, DAR3, DAR6, DAR7, DBP1, DCL1, DCL3, DD11, DDF1, DDI1, DEAR2, DEK1, DEL1, DEL2, DELTA-OAT,
DELTA-VPE, DFB, DFC, DFD, DFL1, DFO, DGK2, DGK3, DGK5, DGK6, DGL, DGR1, DHDPS1, DHS1, DIC2, DIN11, DIR1, DJ1A, DL1C, DMC1, DML1, DMP2, DOF2, DOF2.4, DOR,
DOT5, DPA, DPA4, DPB, DPE1, DPMS3, DRB3, DRB5, DRD1, DREB19, DREB2A, DREB2B, DRIP1, DRNL, DRT101, DSEL, DTA2, DTA4, DUF 10, DUF2, DUF6, DUF9, DUR, DWA2, DWA3,
DWF4, DXR, E12A11, E13L3, E2F3, EB1a, EBF1, EBF2, EBP, EBS, EBS3, EC1.2, EC1.3, EC1.4, ECA1, ECA2, ECA3, ECA4, ECHIA, ECIP1, ECT1, ECT11, ECT2, ECT3, ECT4,
ECT5, ECT7, ECT8, ECT9, EDA11, EDA14, EDA16, EDA18, EDA2, EDA21, EDA32, EDA36, EDA40, EDA6, EDA9, EDE1, EDF3, EDL3, EDS5, EEL, EFE, EFR, EFS, EGY1, EHB1,
EHD1, EIF2 BETA, EIF4A-2, EIF4A1, eIF6A, eIFiso4G2, EIL3, EIN2, EIN3, EIN4, ELC-Like, ELF3, ELF4, ELF4-L3, ELF8, ELIP2, ELO1, ELO3, EMB1030, EMB1080, emb1129, emb1138, EMB1290, emb1379, emb1427,
emb1441, EMB1444, EMB1467, EMB1865, emb1997, emb2204, EMB2217, EMB2279, EMB2296, EMB2369, emb2394, EMB2719, emb2731, emb2742, emb2746, EMB2752, EMB2759, EMB2763, EMB2765, EMB2769, EMB2794, EMB2799, EMB3006, EMB3011, EMB3105,
EMB3113, EMB3123, EMB3144, EML2, ENGase85B, ENODL10, ENODL12, ENODL14, ENODL15, ENODL16, ENODL4, ENODL5, ENODL9, ENT4, ENT6, EOL1, EOL2, EP3, EPF1, EPS1, ER-ANT1, ERD1, ERD10, ERD2, ERD3,
ERD4, ERD6, ERD7, ERF1-3, ERF104, ERF13, ERF7, ERF73, ERF8, ERF9, ERG28, ERH3, ERL2, ERS1, ESL1, ESP1, ET2, ETO1, EX2, EXL2, EXL7, EXO, EXO70A3, EXO70D1, EXO70E1,
EXO70F1, EXO70G1, EXO70H4, EXO70H5, EXO84B, EXPA14, EXPA15, EXPA20, EXPA4, EXPA6, EXPA9, EXPB3, EXPB4, EXPB6, EXT12, EXT3, EYE, F8H, FAB1, FAB1C, FAB1D, FAC1, FAD2, FAD3, FADA,
FAF1, FAF2, FAF3, FAF4, FAP2, FAS1, FAS2, FBA4, FBH2, FBH3, FBH4, FBP, FBS3, FBS4, FBW2, FC1, FC2, FD, FD3, FDH, FDM1, FED A, FEI1, Fes1A, Fh5,
FH6, FH8, FHL, FIM1, FIO1, FIP1, FIP1[V], FKBP13, FKD1, FKF1, FLA10, FLA11, FLA12, FLA13, FLC, FLD, FLS6, FMA, FMO, FMO GS-OX3, FMO GS-OX5, FNR2, FOA1, FOLK, FP6,
FPS1, FQR1, FRA3, FRA8, FRB1, FRD3, FRK1, FRS12, FRS4, FRUCT5, FTIP1, FTSH1, FTSH6, FtsHi1, FTSZ2-1, FUR1, FUS12, FUS3, FUS5, FUT12, FUT2, FWA, FZR2, G-TMT, G18E,
G2484-1, G6PD1, G6PD2, GA20OX3, GA2OX2, GA2OX4, GA3OX3, GAD4, GAE1, GAE4, GAE5, GAE6, GAI, GALS1, GALS2, GALT1, GAPA-2, GASA1, GASA3, GAT1_2.1, GATA1, GATA12, GATA14, GATA19, GATA23,
GATA27, GATA3, GATA5, GATA6, GATL10, GATL2, GATL3, GATL5, GAUT1, GAUT12, GAUT14, GBF4, GBF6, GCP2, GDCH, GDPD5, GDU1, GDU2, GDU4, GDU6, GER3, GEX1, GEX2, GF14 PHI, GGPS1,
GGPS3, GGT1, GGT3, GGT4, GH3.9, GH9B18, GH9B6, GH9B8, GH9C2, GH9C3, GHR1, GID1A, GID1B, GID1C, GIP2, GL3, GLB1, GLC, GlcNAc1pUT1, GLIP3, GLIP4, GLIP6, GLIP7, GLK2, GLN1.3,
GLP5, GLR1.3, GLR2.2, GLR2.4, GLR2.6, GLR2.7, GLR2.9, GLR3.4, GLR3.5, GLR3.6, GLTP2, GLTP3, GLU1, GLU2, GLX1, GLX2-1, GLX2-5, GLYI8, GLYR1, GMI1, GMII, GN, GNA1, GOA, GolS1,
GolS4, GONST4, GONST5, GOS11, GOS12, GOX2, GPAT1, GPK1, GPP1, GPT1, GPX2, GR-RBP3, GRF1, GRF2, GRF3, GRF5, GRF6, GRF8, GRF9, GRI, GRIK2, GRP-3, GRP16, GRP23, GRP9,
GRX480, GRXC1, GS2, GSH1, GSL04, GSL05, GSL09, GSL1, GSL11, GSL12, GSL8, GSO1, GSTF10, GSTF11, GSTF6, GSTL1, GSTL2, GSTL3, GSTT2, GSTU10, GSTU13, GSTU15, GSTU16, GSTU22, GSTU23,
GSTU25, GSTU26, GSTU3, GSTU4, GT13, GT2, GT72B1, GTA2, GTC2, GTE6, GTL1, GulLO3, GulLO4, GulLO6, GUS1, GUS2, GUS3, GUT1, GUT15, GUT2, GXMT1, GYRB2, H2AXA, HA11, HA5,
HA6, HA9, HAB1, HAC5, HAE, HAG2, HAM1, HAM4, HAOX2, HAP6, HAP8, HAT1, HAT14, HAT2, HAT3, HB-12, HB-2, HB1, HB17, HB2, HB20, HB22, HB23, HB25, HB27,
HB30, HB32, HB33, HB5, HB52, HB53, HBP1, HCA2, HCF101, HCF106, HCF109, HCF164, HCHIB, HCS1, HCT, HD1, HD2C, HDA05, HDA2, HDG1, HDG10, HDG11, HDG12, HDG4, HDG7,
HDG8, HDG9, HDK, HEB1, HEMA3, HEME2, HEMG2, HERK1, HGO, HHP1, HIPP20, HIPP27, HIR2, HIS4, HISN6B, HIT3, HK1, HK2, HKT1, HL, HLL, HLS1, HMA5, HMG2, HMGB6,
HMGS, HMT-1, HO2, HO4, HOL1, HOL3, HON5, Hop1, Hop3, HRB1, Hrd1B, HRS1, HS1, HSA32, HSC70-1, HSF1, HSF4, HSFA2, HSFA6B, HSFB4, HSL1, HSL2, HSP1, HSP60, HSP70,
Hsp70-2, HSP81-3, Hsp81.4, HSP91, HSPRO2, HTA11, HTA2, HTA6, HTB2, HUA1, HUA2, HVA22A, HVA22B, HVA22D, HVA22F, HVA22H, HWS, HXK3, HYR1, IAA12, IAA15, IAA16, IAA18, IAA2, IAA29,
IAA30, IAGLU, IAR4, IBR3, IBR5, ICK1, ICK3, ICK6, ICU2, IDD1, IDD11, IDD12, IDD14, IDD16, IDD2, IDD7, IDH-III, IDH-IV, IDH-VI, IDH2, IDL1, IDN2, IKU1, ILL1, ILP1,
ILR1, IMPA-5, IMPA-6, IMPA-7, IND, INT1, INT4, IP5PII, iPGAM1, IPP1, IPS1, IPT1, IQD1, IQD12, IQD13, IQD14, iqd15, IQD16, IQD19, iqd2, IQD23, IQD25, IQD29, iqd32, iqd33,
Iqd4, IQD5, IQD6, IRE1-1, IRE1A, IREG1, IREG2, IRT1, IRT2, IRT3, IRX15-L, ISU1, ITN1, ITPK4, J2, J20, J8, JAL23, JAL34, JAX1, JAZ10, JAZ11, JAZ5, JMJ18, JR1,
KAC2, KAN2, KAN3, KAT1, KCO2, KCO3, KCS10, KCS19, KCS21, KCS5, KEA1, KICP-02, KIN10, KIN11, KINESIN-13A, KING1, KIWI, KLCR2, KNAT3, KNAT4, KNAT5, KNAT7, KNATM, KNU, KP1,
KPL, KRP6, KT1, KT2, KT5, KTF1, KUF1, KUP11, KUP6, KUP9, LAC1, LAC8, LACS1, LACS3, LACS9, LAG1, LAG13, LARP1a, LAS, LAX1, LAX3, LBA1, LBD10, LBD14, LBD15,
LBD16, LBD35, LBD39, LBD4, LBD5, LBO1, LCB1, LCBK1, LCBK2, LCR, LCR11, LCR15, LCR2, LCR21, LCR23, LCR24, LCR26, LCR27, LCR29, LCR3, LCR30, LCR31, LCR33, LCR34, LCR35,
LCR39, LCR40, LCR41, LCR42, LCR47, LCR48, LCR49, LCR57, LCR59, LCR6, LCR62, LCR66, LCR68, LCR69, LCR7, LCR81, LCR82, LD, LDA, LDL3, LEC2, LECRKA4.2, LEP, LETM2, LEW1,
LFY, LGO, LGT8, LHCA4, LHCB2.1, LHT2, LHW, LINC1, LIP1, LKP2, LNG1, LOG2, LOG3, LOG4, LOG5, LOJ, LOL1, LOL2, LON1, LOX3, LOX4, LOX5, LOX6, LP1, LPAT3,
LPP2, LPP3, LPP4, LPPbeta, LPPepsilon1, LPPepsilon2, LPR1, LPR2, LpxA, LpxB, LpxD2, LRL1, LRL2, LSH1, LSH2, LSM2, LSM8, LSP1, LST8-2, LSU4, LTI30, LTI78, LTL1, LTPG2, LUG,
LUH, LUL4, LUP1, LYK3, MAC3A, MAD2, MAF1, MAKR2, MAKR3, MAKR5, MAN1, MAN7, MAP2B, MAP65-1, MAP65-5, MAP65-7, MAP65-8, MAP70-2, MAP70-5, MAPKKK16, MAPKKK5, MAPKKK6, MAPKKK7, MAPKKK9, MAPR2,
MAPR4, MAT3, MBD5, MBD9, MBR1, MBR2, MC2, MC6, MC8, MC9, MCA1, MCM10, MCM5, MDAR4, MDAR6, MED10A, MED19A, MEE11, MEE13, MEE14, MEE21, MEE32, MEE40, MEE44, MEE45,
MEE47, MEE5, MEE55, MEE62, MEE65, MEE66, MEE9, MEF21, MEF29, MEF3, MEKK1, MEKK3, MEO, MES10, MES11, MES15, MES16, MES17, MES18, MES3, MES5, MES7, MFDX1, MGH3, MGL,
MGT9, MIA40, MIF2, MIOX5, MIPS1, MIR156a, MIR156e, MIR157a, MIR157b, MIR158b, MIR159a, MIR159b, MIR160b, MIR160c, MIR162b, MIR166b, MIR166c, MIR166d, MIR166e, MIR166f, MIR167a, MIR167c, MIR168a, MIR169e, MIR169l,
MIR169n, MIR172d, MIR172e, MIR2111b, MIR319a, MIR390a, MIR391, MIR393b, MIR394a, MIR394b, MIR395a, MIR395b, MIR395d, MIR395e, MIR395f, MIR396a, MIR396b, MIR397a, MIR398a, MIR399a, MIR399c, MIR399f, MIR407, MIR417, MIR418,
MIR776, MIR781a, MIR822, MIR824, MIR830, MIR831, MIR837, MIR839, MIR849, MIR853, MIR857, MIR862, MIR866, MIR867, MKK3, MKK4, MKK5, MKK6, MKK7, MKP1, MKS1, ML1, ML2, MLO10, MLO12,
MLO2, MLO6, MLP165, MLP168, MLP328, MLP423, MMD1, MMT, MNS1, MNS2, MNS3, MOB1-like, MOD1, MOL1, MORF1, MORF3, MORF9, MOS11, MP, MPC, MPK1, MPK14, MPK16, MPK17, MPK20,
MPL1, MPPalpha, MRL7, MRLK, MS5, MSD1, mSFC1, MSH5, MSI1, MSL10, MSL5, MSL6, MSL9, MSP2, MSR2, MSRA5, MSRB6, MSS3, MST1, MT2A, MT2B, MTA, MTHFR1, MTHFR2, mtHsc70-1,
MTK, mtLPD2, MTM1, MTM2, MTO1, MTO2, MTO3, MUB1, MUB4, MUM2, MUR4, MYA1, MYB0, MYB100, MYB101, MYB102, MYB104, MYB107, MYB109, MYB11, MYB111, MYB113, MYB115, MYB117, MYB118,
MYB119, MYB12, MYB13, MYB14, MYB16, MYB17, MYB20, MYB22, MYB26, MYB28, MYB29, MYB3, MYB30, MYB33, MYB36, MYB37, MYB3R2, MYB47, MYB49, MYB5, MYB50, MYB55, MYB58, MYB59, MYB6,
MYB60, MYB61, MYB62, MYB68, MYB69, MYB7, MYB73, MYB79, MYB80, MYB82, MYB84, MYB86, MYB88, MYB9, MYB92, MYB96, MYB97, MYB99, MYBC1, MYBL2, MYC2, MYC3, MYC4, MYR1, MYR2,
NAC004, NAC005, NAC014, NAC020, NAC028, NAC032, NAC036, NAC044, NAC045, NAC047, NAC049, NAC050, NAC052, NAC053, NAC057, NAC062, NAC064, NAC070, NAC073, NAC074, NAC076, NAC077, NAC080, NAC083, NAC085,
NAC088, NAC090, NAC095, NAC096, NAC097, NAC100, NAC101, NAC103, NAC2, NAC3, NAC6, NACA3, NAD-ME2, NADK1, NADP-ME2, NADP-ME3, NADP-ME4, NAF1, NAGS2, NAI1, NAI2, NAK, NANA, NAP, NAP1;1,
NAP1;3, NAP7, NAPRT1, NAT7, NAT8, NCBP, NCED3, NCLPP7, NCRK, NCS1, NDA2, NDB4, NDC1, NdhN, NdhS, NdhU, NDL2, NDPK2, NDPK3, NEK2, NEK4, NEK5, Nek7, NET1A, NET1B,
NET1C, NET1D, NET2D, NET4A, NF-YA2, NF-YA3, NF-YA4, NF-YA5, NF-YA6, NF-YA9, NF-YB11, NF-YB8, NF-YC11, NF-YC3, NF-YC6, NF-YC7, NFD4, NFU1, NFU3, NFU4, NG1, NHD2, NHL12, NHL25, NIK1,
NIK3, NIMIN-2, NIP2, NIP2;1, NIP4;1, NIP5;1, NKS1, NLP7, nMAT1, NMD3, NodGS, NOI, NOL, NOXY38, NP1, NP2, NP3, NPC6, NPG1, NPGR2, NPH3, NPH4, NPQ4, NPQ6, NPSN13,
NPX1, NPY3, NPY5, NRAMP1, NRAMP2, NRAMP3, NRB4, NRP1, NRPB1, NRPB12, NRPB3, NRPB5, NRPB6A, NRPC2, NRPD1A, NRPD2A, NRPD2B, NRPD7, NRS/ER, NRT1.1, NRT1.8, NRT1.9, NRT1:2, NRT2.3, NST-K1,
NST1, NTF2B, NTL, NTL9, NTMC2T6.1, NTMC2T6.2, NTRA, NTRB, NTRC, NTT, NTT1, NUDT17, NUDT18, NUDT21, NUDT22, NUDT3, NUDT5, NUDT8, NUDX15, NUDX25, NUDX27, NUP1, NVL, NYC1, OASB,
OBF5, OBP1, OBP2, OBP3, OCT1, OCT2, OCT5, OEP16-3, OEP37, OEP7, OFP1, OFP12, OFP16, OFP17, OFP18, OFP2, OFP5, OFP8, OLEO2, OLEO3, OMT1, OPCL1, OPS, OPT5, ORC3,
ORP4A, ORP4C, ORTHL, OTP43, OTP51, OTP81, OTP86, OVA1, OVA2, OVA5, OXP1, OXS2, OXS3, P4H2, P4H5, P5CS2, PAA1, PAB1, PAB2, PAB5, PAC1, PAD3, PAG1, PAH1, PAL3,
PAL4, PAM1, PAO2, PAO5, PAP1, PAP15, PAP17, PAP18, PAP19, PAP2, PAP20, PAP25, PAP26, PAP28, PAP29, PAPS3, PARP1, PARP2, PATL2, PBB2, PBC2, PBE1, PBL1, PBP1, PBRP,
PBS2, PCB2, PCME, PCR11, PCS1, PDCB1, PDCB3, PDCB4, PDE135, PDE247, PDE338, PDE340, PDE345, PDF2.1, PDIL1-4, PDIL1-5, PDLP1, PDLP6, PDLP7, PDV1, PDV2, PDX2, PECT1, PEI1, PELPK2,
PEN1, PEPC1, PEPKR1, PERK1, PERK3, PERK8, PES1, PES2, PEX11C, PEX14, PEX19-1, PEX22, PEX3, PFA-DSP1, PFA-DSP2, PFA-DSP3, PFK5, PFK7, PG1, PG2, PGA4, PGDH, PGI1, PGIP1, PGK1,
PGL4, PGL5, PGP10, PGR3, PGSIP1, PGSIP3, PHB, PHB3, PHB7, PHO1, Phox1, PHP, PHR1, PHS2, PHT1;3, PHT1;5, PHT3;3, PHT4;2, PHV, PHYB, PHYE, PHYLLO, PI, PID, PID2,
PIF3, PIF7, PIL2, PIN3, PIN4, PIN6, PIN7, PIP1;4, PIP1;5, PIP1B, PIP1C, PIP2A, PIP5K2, PIP5K3, PIP5K4, PIP5K9, PIPK10, PIR121, PIRL1, PIRL6, PIS2, PK1B, PKp3, PKR2, PKT3,
PLA-I{beta]2, PLA-I{gamma}1, PLA2-ALPHA, PLA2-DELTA, PLC1, PLC5, PLDDELTA, PLDGAMMA1, PLDP2, PLIM2b, PLL1, PLL4, PLP3a, PLP6, PLR1, PLT2, PMAT1, PMAT2, PMD2, PME1, PME3, PME31, PME38, PME44, PME7,
PMH2, PMI15, PMR5, PNP-A, PnsB1, PnsB2, PnsB4, Pnsl5, POK, POL, POLD4, POLGAMMA1, POLGAMMA2, POR C, PP2-A1, PP2-A10, PP2-A13, PP2-A2, PP2-A5, PP2-B10, PP2-B11, PP2-B12, PP2-B14, PP2-B4, PP2-B5,
PP2-B7, PP2A, PP2C52, PP2CA, PPa1, PPa2, PPAN, PPC1, PPC2, PPC3, pPLAIIIbeta, PPX2, PR-1-LIKE, PRA1.A2, PRA1.B6, PRA1.F4, PRA1.G2, PRA1.H, PRAF1, PRE5, PRF1, PRK1, PRK4, PRK5, PRL,
PRL1, PRMT3, PRMT4A, PRMT6, PROPEP4, PROPEP5, PROT2, ProT3, PRP4, PRPL11, PRR9, PRS, PRS2, PRSL1, Prx37, PRXQ, PS1, PSAG, PSBQA, PSD, PSD3, PSI-P, PSK1, PSK4, PSK5,
PSK6, PSKR2, PSRP2, PSRP6, PSY1R, PTAC18, PTAC7, PTB2, PTB3, PTF1, PTI1-4, PTL, PTM, PTR1, PTR6, PUB13, PUB17, PUB22, PUB23, PUB29, PUB38, PUB4, PUB43, PUM1, PUM11,
PUM13, PUM17, PUM18, PUM19, PUM20, PUM3, PUM6, PUM7, PUM9, PUP2, PUP5, PUP6, PUX1, PUX2, PUX3, PUX4, PWD, PWP2, PXN, PXY, PYD1, PYE, PYL11, PYL13, PYL4,
PYL6, PYR1, PYRB, QC, QRT3, QS, QUL2, QWRF2, QWRF6, RAB1A, RAB28, RAB7A, RAB8, RABA1b, RABA1c, RABA1d, RABA1f, RABA1i, RABA2c, RABA3, RABA4B, RABA4C, RABA5E, RABB1C, RABG3B,
RAC10, RAC2, RAC6, RACK1B_AT, RAD23D, RAD4, RAD51B, RAD51C, RAD9, RALFL13, RALFL26, RALFL3, RALFL33, RAP2.2, RAP2.4, RAX2, RBL14, RBL15, RBL2, RBL4, RBOH F, RBP1, RBP47C, RCAR1, RCAR3,
RCE1, RCF3, RCI2A, RCK, RCY1, RD26, RDUF2, RECA3, RECQ4B, REM22, REV, REV1, REV3, RFL1, RGE1, RGF1, RGF2, RGF5, RGF7, RGL2, RGLG1, RGLG2, RGP1, RGP2, RGP4,
RGS1, RGXT1, RH8, RHA1A, RHA2B, RHA3B, RHB1A, RHD1, RHD3, RHD6, RHF2A, RHM3, RHS17, RHS19, RHS8, RIBA3, RIC10, RIC6, RIC7, RIN1, RIN4, RING, RING1A, RIP1, RIP2,
RIP4, RKD1, RKD5, RKF1, RKL1, RKP, RLK, RLK4, RLM1, RLP1, RLP16, RLP19, RLP24, RLP29, RLP37, RLP38, RLP46, RLP48, RLP56, RLP7, RMA2, RNEE/G, RNS3, ROC1, ROC5,
ROC7, ROD1, ROP1, ROP9, ROPGEF10, ROPGEF11, ROPGEF13, ROPGEF2, ROPGEF5, ROPGEF8, ROPGEF9, ROS4, ROXY1, RPAC43, RPB5E, RPF3, RPK1, RPK2, RPL, RPL12-B, RPL15, RPL16A, RPL18AA, RPL9, RPN10,
RPS14, RPS17, RPS2, RPS28, RPS4, RPT2, RPT5B, RPT6A, RR12, RR16, RR18, RR2, RR22, RRP41, RRS1, RS31a, RSH2, RSL4, RSR4, RSZ22, RTFL10, RTFL13, RTFL17, RTFL18, RTFL19,
RTFL2, RTFL3, RTFL5, RTFL6, RTFL7, RTFL8, RTFL9, RTL1, RTL2, RTNLB3, RTV1, RUG1, RUL1, RUP1, RUXF, RVE2, RXF12, SAC51, SAG13, SAG21, SAHH2, SAM1, SAMTL, SAP130a, SAP7,
SARD1, SARK, SAUR24, SAUR36, SBE2.2, SBT4.12, SC3, SCAB1, SCAR2, SCE1, SCL3, SCL30, SCO3, SCP2, scpl1, scpl10, scpl14, SCPL15, scpl17, scpl20, scpl28, scpl3, scpl31, SCPL32, SCPL34,
scpl35, scpl39, scpl41, SCPL45, scpl47, scpl48, scpl50, scpl6, SCPL7, SCR, SCRL12, SCRL14, SCRL20, SCRL21, SCRL26, SCRL9, SD1-29, SD2-5, SDG11, SDG21, SDG29, SDG37, SDH4, SDH6, SDH8,
SDN2, SDR1, SDR4, SDR5, SDS, SDT, SE, SEC, SEC8, SECA2, SEOR1, SEP2, SEP3, SERAT2;1, SERK1, SERK2, SERK5, SESA2, SETH2, SETH6, SEU, SEX1, SEX4, SFC, SFH3,
SFP1, SFR2, SFR6, SGP1, SGR2, SGR5, SGR9, SHA, SHB, SHB1, SHM7, SHN1, SHP1, SHP2, SHR, SHT, SHV3, SHW1, SIG2, SIG4, SIGA, SIGC, SIGE, SIM, SINAT2,
SIP2;1, SIP4, SIS, SK 11, SK14, SK16, SK20, SK3, SK4, SK41, SK6, SK7, SKIP2, SKIP5, SKOR, SKS1, sks10, sks11, sks12, sks13, sks17, sks18, SKS6, SKU5, SLAH1,
SLAH2, SLD1, SLD2, SLK1, SLOMO, SLY1, SLY2, SmD3, SMO2-2, SMP2, SMZ, SNAP29, SNAP33, SNC4, SNF4, SNOR105, SNOR37-2, SNOR95, SNRK2.10, SNRK2.2, SNX2a, SOB3, SOB5, SOG1, SOL1,
SON1, SOS2, SOS3, SP1L2, SP1L4, SPA1, SPA4, SPC98, SPCH, SPDS1, SPDS2, SPH1, SPHK2, SPI, SPIK, SPK1, SPL, SPL10, SPL12, SPL15, SPL2, SPL4, SPL5, SPL7, SPP2,
SPPL3, SPPL4, SPPL5, SPS1, SPS2F, SPS3F, SPX1, SPX2, SPX3, SPX4, SQE3, SQS1, SR1, SR34b, SRF1, SRF2, SRF5, SRF6, SRF7, SRF8, SRG1, SRO2, SRP3, SRS2, SRS3,
SRS5, SRT2, SS3, SSI2, SSL1, SSL3, SSN2, SSP4b, ST2A, ST2B, STH, STK, STM, STN1, STN8, STOMAGEN, STP14, STP2, STP4, STP6, STT3A, STY17, SUA, SUB1, SUC5,
SULTR1;3, SULTR2;1, SULTR3;4, SULTR4;1, SUMO1, SUMO5, SUP, SUR1, SUS1, SUS3, SUS6, SUT2, SUT4, SUVH1, SUVH5, SUVH9, SUVR2, SUVR4, SUVR5, SVB, SVL1, SVL4, SWC2, SWEET1, SWEET12,
SWEET3, SWEET4, SWEET8, SWEET9, SWEETIE, SWI2, SYD, SYP112, SYP124, SYP21, SYP23, SYP31, SYP41, SYP42, SYP61, SYTA, SYTB, SYTD, TADA, TAF2, TAF4B, TAP38, TAPX, TAR2, TAS1A,
TAS1B, TAS1C, TAS3b, TASIR-ARF, TAT3, TBL1, TBL11, TBL12, TBL14, TBL26, TBL28, TBL32, TBL35, TBL36, TBL42, TBL43, TBL6, TBP2, TCH4, TCP1, TCP20, TCP24, TCP3, TCP4, TCP8,
TCP9, TCX2, TDR1, TED4, TEL1, TES, TET12, TET5, TET6, TFIIB, TFL1, TFL2, TGA3, TGA9, TGG1, TH8, THE1, THO1, THX, THY-1, Tic20-IV, Tic20-V, TIC21, Tic22-III, Tic32-IVa,
TIC55-II, TIFY8, TIM13, TIM17-2, TIM44-2, TIM50, TIM8, TIR1, TK1a, TK1b, TKPR2, TLP-3, TLP1, TLP10, TLP3, TLP9, TMK1, TMKL1, TMT1, TMT2, TOC120, TOC132, TOC34, TOC75-IV, TOE2,
TOM20-3, TOM22-V, TOP1ALPHA, TOPP2, TOPP5, TOPP6, TOR, TPI, TPK1, TPL, TPLATE, TPPD, TPPH, TPR10, TPR12, TPR14, TPR16, TPR2, TPR3, TPS10, TPS2, TPS4, TPS5, TPS7, TRB2,
TRE1, TRFL10, TRFL3, TRFL5, TRFL6, TRIP-1, TRM12, TRM13, TRM14, TRM15, TRM21, TRM22, TRM24, TRM26, TRM28, TRM30, TRM31, TRM4, TRM7, TRM9, TRN1, TRN2, TRP1, TRX z, TRX1,
TRXF1, TSA1, TSD2, TSL, TT12, TT16, TT5, TT7, TTL, TTL1, TTR1, TUA1, TUA6, TUB1, TUB9, TUBG1, Tudor2, TXR1, TY1, U2.2, U2.4, U2.6, U3B, UBA1, UBC1,
UBC14, UBC22, UBC25, UBC29, UBC30, UBC31, UBC35, UBC36, UBC6, UBL5, UBP1, UBP16, UBP18, UBP1A, UBP20, UBP21, UBP22, UBP23, UBQ1, UBQ10, UBQ3, UCC2, UCL1, UCP5, UDG4,
UGD3, UGE1, UGE2, UGE3, UGP1, UGP2, UGT71B1, UGT71B5, UGT71C3, UGT72B3, UGT72E2, UGT73B2, UGT73C1, UGT74D1, UGT74F1, UGT75B1, UGT76C2, UGT78D3, UGT84B1, UGT85A1, UGT89B1, UMAMIT1, UMAMIT12, UMAMIT16-psi, UMAMIT17,
UMAMIT20, UMAMIT22, UMAMIT23, UMAMIT24, UMAMIT29, UMAMIT31, UMAMIT4, UMAMIT41, UMAMIT43-psi, UMAMIT45, UMAMIT8, UNE1, UNE10, UNE12, UNE15, UNE9, UPL4, UPL5, UPS1, URH1, UTR2, UVH6, UVR3, UXS3, UXS6,
VAG2, VAL3, VAM3, VAMP713, VAMP721, VAMP725, VAMP727, VAP27-2, VAR1, VAT1, VCL1, VCS, VDAC1, VDAC2, VDD, VEL1, VEL3, VGDH1, VGDH2, VHA-A2, VHA-A3, VHA-E2, VIIIA, VIM5, VIP4,
VLN1, VLN2, VLN3, VLN4, VND1, VPS15, VPS22, VPS26B, VPS28-1, VPS34, VPS35C, VPS46.1, VPS46.2, VPS60.1, VTE5, WAK4, WAK5, WAKL1, WAKL10, WAV2, WAVE2, WAVH1, WAVH2, WHY1, WHY3,
WIH1, WIH2, WIN2, WIP1, WIP3, WLIM1, WNK1, WNK7, WOX12, WOX13, WOX14, WOX2, WOX4, WOX7, WOX8, WPP1, WPP3, WRKY15, WRKY17, WRKY18, WRKY2, WRKY20, WRKY21, WRKY22, WRKY24,
WRKY25, WRKY27, WRKY28, WRKY29, WRKY3, WRKY30, WRKY32, WRKY35, WRKY39, WRKY4, WRKY41, WRKY47, WRKY51, WRKY59, WRKY60, WRKY62, WRKY65, WRKY66, WRKY70, WRKY74, WRKY8, WSIP2, WVD2, XBAT32, XBAT34,
XBCP3, XCP1, XCP2, XERICO, XERO1, XGD1, XI-I, XIF, XIG, XIP1, XLG2, XND1, XPB1, XPB2, XPO1A, XRI1, XTH10, XTH11, XTH14, XTH21, XTH28, XTH32, XTH4, XTH7, XTH8,
XTH9, XXT4, XYL4, XYLT, XYP2, YAB2, YKT61, YSL3, YSL5, YSL8, YUC3, YUC9, ZAC, ZAT, ZAT11, ZCF125, ZCF61, ZEU1, ZFN1, ZFP7, ZFP8, ZIF1, ZIFL1, ZIFL2, ZIGA4,
ZIP1, ZIP6, ZIP7, ZML1, ZML2, ZPR1, ZPR2, ZR3, ZW18
